microRNA set: KHSRP
Species: Homo sapiens
Database: miEAA, NPInter mature

microRNAs (146):
hsa-miR-1-3p, hsa-miR-101-3p, hsa-miR-103a-2-5p, hsa-miR-1180-3p, hsa-miR-1252-5p, hsa-miR-1253, hsa-miR-1258, hsa-miR-125b-5p, hsa-miR-1266-5p, hsa-miR-128-3p, hsa-miR-129-2-3p, hsa-miR-1290, hsa-miR-1294, hsa-miR-1298-5p, hsa-miR-1305, hsa-miR-130a-3p, hsa-miR-1321, hsa-miR-1323, hsa-miR-1324, hsa-miR-143-3p, hsa-miR-148a-3p, hsa-miR-148b-3p, hsa-miR-149-3p, hsa-miR-181a-3p, hsa-miR-181b-5p,
hsa-miR-181c-3p, hsa-miR-181d-5p, hsa-miR-1827, hsa-miR-183-3p, hsa-miR-185-3p, hsa-miR-186-3p, hsa-miR-205-3p, hsa-miR-206, hsa-miR-2113, hsa-miR-2114-3p, hsa-miR-2116-3p, hsa-miR-2117, hsa-miR-221-3p, hsa-miR-223-3p, hsa-miR-224-3p, hsa-miR-23a-3p, hsa-miR-23b-3p, hsa-miR-26b-3p, hsa-miR-27a-3p, hsa-miR-27b-3p, hsa-miR-300, hsa-miR-302a-3p, hsa-miR-302f, hsa-miR-3064-3p, hsa-miR-3065-3p,
hsa-miR-30a-3p, hsa-miR-30c-1-3p, hsa-miR-30c-2-3p, hsa-miR-30d-3p, hsa-miR-30e-3p, hsa-miR-31-3p, hsa-miR-3119, hsa-miR-3129-5p, hsa-miR-3133, hsa-miR-3138, hsa-miR-3145-3p, hsa-miR-3148, hsa-miR-3155a, hsa-miR-3164, hsa-miR-3168, hsa-miR-3175, hsa-miR-3179, hsa-miR-3185, hsa-miR-3188, hsa-miR-329-3p, hsa-miR-335-3p, hsa-miR-340-3p, hsa-miR-34b-3p, hsa-miR-34c-5p, hsa-miR-362-3p,
hsa-miR-374a-3p, hsa-miR-374b-3p, hsa-miR-375-3p, hsa-miR-376a-3p, hsa-miR-376b-3p, hsa-miR-378a-5p, hsa-miR-378b, hsa-miR-378c, hsa-miR-378d, hsa-miR-378e, hsa-miR-378f, hsa-miR-378h, hsa-miR-378i, hsa-miR-410-3p, hsa-miR-422a, hsa-miR-424-3p, hsa-miR-4262, hsa-miR-4270, hsa-miR-4273, hsa-miR-4277, hsa-miR-4279, hsa-miR-4293, hsa-miR-4306, hsa-miR-4307, hsa-miR-4328,
hsa-miR-483-3p, hsa-miR-484, hsa-miR-486-3p, hsa-miR-488-3p, hsa-miR-495-3p, hsa-miR-501-3p, hsa-miR-513a-3p, hsa-miR-520d-3p, hsa-miR-522-3p, hsa-miR-524-3p, hsa-miR-544a, hsa-miR-548a-3p, hsa-miR-548d-3p, hsa-miR-548e-3p, hsa-miR-548f-3p, hsa-miR-548n, hsa-miR-548o-3p, hsa-miR-548t-5p, hsa-miR-548x-3p, hsa-miR-552-3p, hsa-miR-557, hsa-miR-561-3p, hsa-miR-564, hsa-miR-570-3p, hsa-miR-573,
hsa-miR-577, hsa-miR-578, hsa-miR-579-3p, hsa-miR-589-3p, hsa-miR-590-3p, hsa-miR-607, hsa-miR-613, hsa-miR-615-3p, hsa-miR-637, hsa-miR-647, hsa-miR-6504-3p, hsa-miR-657, hsa-miR-664a-3p, hsa-miR-6835-3p, hsa-miR-744-3p, hsa-miR-758-3p, hsa-miR-875-3p, hsa-miR-889-3p, hsa-miR-939-5p, hsa-miR-940, hsa-miR-942-5p
